Organism: Mus musculus
Source: miEAA, NPInter mature

microRNAs (3):
mmu-miR-290a-5p, mmu-miR-292a-5p, mmu-miR-293-5p

microRNA set: Cln3
